Organism: Caenorhabditis elegans
Source: Alliance of Genome Resources disease annotations
Evidence codes: IEA electronic annotation

Associated genes (7):
- irk-3 (IRK_C domain-containing protein;Inward rectifier potassium channel C-terminal domain-containing protein): implicated via orthology, IEA based on Kcnj16 (Rno)
- abts-4 (Anion exchange protein): marker via orthology, IEA based on Slc4a1 (Rno)
- rhr-1 (Ammonium transporter AmtB-like domain-containing protein): marker via orthology, IEA based on Rhcg (Rno)
- nmy-1 (Myosin-11): marker via orthology, IEA based on Myh9 (Rno)
- nmy-2 (Myosin-11): marker via orthology, IEA based on Myh9 (Rno)
- dab-1 (PID domain-containing protein): marker via orthology, IEA based on Dab2 (Rno)
- rnt-1 (Runt-related transcription factor rnt-1): marker via orthology, IEA based on Runx2 (Rno)

Further genes annotated to more specific terms (20):
ant-1.1, ant-1.2, ant-1.3, ant-1.4, bcs-1, C47E12.2, C53A5.17, dlat-1, dld-1, F25B4.7, ipla-6, iscu-1, mpc-1, mrps-16, pygl-1, srp-8, sucl-1, sucl-2, tsfm-1, vab-3

Disease: metabolic acidosis
An acquired metabolic disease that characterized by excessive production of acid.
Identifier: DOID:0050758
Synonyms: metabolic acidoses
Parent terms: is a acquired metabolic disease; is a Acidoses
Child terms with annotated genes: diabetic ketoacidosis (2); lactic acidosis (18)
